Disease: endophthalmitis
Species: Mus musculus
Database: Rat Genome Database disease ontology annotations
Description: A globe disease that is characterized by inflammation of the inside of the eye.
Identifier: DOID:4692
Synonyms: endophthalmitides; infectious endophthalmitis; ophthalmia; ophthalmias
Parent terms: is a globe disease; is a Eye Infections
Evidence codes: IDA direct assay; IMP mutant phenotype; ISO sequence orthology

Genes annotated directly (6):
- Fas (Fas cell surface death receptor): ISO PMID:19039600
- Ifng (interferon gamma): ISO PMID:16544114
- Il1b (interleukin 1 beta): ISO PMID:16544114
- Slpi (secretory leukocyte peptidase inhibitor): ISO PMID:18274645
- Tlr2 (toll-like receptor 2): IDA PMID:19995266; IMP PMID:22163046
- Tnf (tumor necrosis factor): ISO PMID:16544114
